Organism: Mus musculus
Source: DIANA-TarBase v9

Targets supported by HITS-CLIP (371):
Acbd3, Acsl3, Actr2, Adam10, Add1, Aff4, Agfg1, Ammecr1, Anapc2, Ankfy1, Ap1g1, Apool, Appbp2, Appl2, Arid2, Arid4b, Arih1, Armc8, Arnt, Ash1l, Atosa, Atp13a3, Atp2b4, Atr, Azin1,
Bach2, Bbs9, Bcl2, Bend4, Bmal1, Braf, Brd2, Brd3, Btbd8, Cab39, Casz1, Ccdc186, Ccnc, Ccnt2, Ccser2, Cdc50a, Cdk17, Cdk19, Cdyl2, Celf1, Cep97, Cers6, Chd7, Chmp1b, Chordc1,
Chst11, Clpb, Cmtm4, Cndp2, Cnot6, Cnot6l, Cog5, Copg2, Cpeb3, Creb1, Crebrf, Crk, Crlf3, Csnk1a1, Cspp1, Csrnp1, Ctdspl2, Cul4b, Cul5, Cyp51, Cyrib, D16Ertd472e, Dcaf12, Dcaf6, Dcp2,
Dcun1d4, Ddx19a, Dek, Dennd11, Dhx15, Dhx30, Diaph2, Dipk2a, Dmxl1, Dnaaf9, Dnajb9, Drosha, Dync1h1, Dyrk2, E2f3, Eif2b4, Eif4g3, Eif5b, Erbin, Erp44, Fam91a1, Fbxl3, Fbxl5, Fbxo11, Fbxo28,
Fbxo32, Fbxo8, Firrm, Fli1, Foxj3, Foxo1, Fryl, Fxr1, G3bp2, Gdap2, Gfm1, Gfod1, Gphn, Gripap1, H1f0, Hcfc2, Hdac4, Hdac7, Hdlbp, Hectd1, Herc1, Herc2, Hivep2, Hmgcr, Hnrnpa2b1,
Hnrnpk, Hnrnpll, Hook1, Hspa4, Ibtk, Ikzf1, Ilf3, Inpp4b, Ipo7, Itsn2, Jak1, Jmy, Kbtbd2, Kdm3a, Kif2c, Klhl15, Klhl2, Klhl28, Klhl9, Kmt5b, L1cam, Lamp2, Lancl2, Lnpep, Lrig2,
Lrr1, Lrrc8a, Ltn1, Luc7l3, Ly75, Madd, Magoh, Map3k12, Map3k5, Mapk1, Mapk1ip1l, Marf1, Mat2a, Mbd5, Mbtd1, Mctp2, Mdm2, Med15, Mef2a, Mettl4, Mindy2, Mmd, Mms19, Mob4, Morf4l2,
Msi2, Msn, Mtfr1, Mtmr12, Myo5a, Naa30, Nars1, Nbn, Ncapg, Ncoa2, Nfat5, Nfia, Nfx1, Nhlrc2, Nkrf, Nmt2, Nptn, Nr4a3, Nrip1, Nt5dc1, Nup153, Nup37, Obi1, Ogdh, Ogt,
Pabpc1, Paip1, Pan3, Paxbp1, Paxip1, Pcgf3, Pcna, Pds5a, Peak1, Peli1, Phactr2, Phaf1, Phc3, Phip, Phlpp2, Pja2, Pkn2, Plekha3, Pnn, Polr2e, Porcn, Ppm1b, Ppp2r1a, Ppp3cb, Ppp4r3a,
Ppp4r3b, Prep, Prkx, Prpf39, Prps2, Prrc2b, Psmd12, Ptbp1, Ptpn12, Ptpre, Pura, Pxn, Qki, Qrich1, Rab7, Rabgap1l, Rap1b, Rap2c, Rb1, Rbbp7, Rc3h2, Rcor1, Rdx, Reck, Rest,
Rgcc, Rhoq, Rictor, Ripk2, Ripor2, Rnf14, Rnf38, Rnft1, Rock1, Rock2, Rps6kb1, Sacs, Satb1, Scd2, Sec22b, Sec24a, Sec61a2, Secisbp2l, Senp1, Sesn3, Sf3b1, Sgo1, Sh3kbp1, Shoc2, Skor1,
Slain2, Slc25a36, Slc35a2, Slc4a7, Smad4, Smap1, Smc2, Smchd1, Snx6, Snx9, Socs5, Sp3, Spcs3, Sptbn1, Srsf11, Stk4, Suco, Synj1, Tab2, Taf4, Tbc1d19, Tbc1d30, Tbl1xr1, Tcerg1, Tent5c,
Tet2, Tgfbr1, Thap12, Thoc2, Thoc5, Tlr1, Tm9sf2, Tm9sf4, Tmsb4x, Tnpo1, Tnrc6b, Tnrc6c, Tns2, Topbp1, Topors, Trim33, Trp53inp2, Tsc22d2, Tsg101, Tshz1, Tspan3, Tymp, Ube2z, Ubn2, Ubxn7,
Ufsp2, Upf2, Usp15, Usp25, Usp32, Usp33, Usp34, Usp37, Usp47, Usp9x, Utrn, Uxs1, Vcpip1, Vezf1, Vps13d, Vps26a, Vta1, Washc4, Wasl, Wdr26, Wee1, Wrnip1, Wsb1, Xiap, Xpo5,
Xrn1, Xylt2, Yaf2, Zbtb37, Zbtb44, Zdhhc15, Zeb2, Zfp280d, Zfp292, Zfp36, Zfp455, Zfp606, Zfp622, Zfp652, Zfp763, Zfp871, Zfr, Zfyve21, Zmiz1, Zmym1, Zpr1

microRNA: mmu-miR-669j
